positive regulation of Ras protein signal transduction (GO:0046579)
Caenorhabditis elegans, WormEnrichr library GO Biological Process 2018

Set type: genes annotated to a Gene Ontology biological process

Genes (12):
- ptp-2 (Tyrosine-protein phosphatase non-receptor type ptp-2)
- ksr-1 (Kinase suppressor of Ras A)
- soc-2 (Leucine-rich repeat protein soc-2)
- riok-1 (Serine/threonine-protein kinase RIO1)
- unc-73 (CRAL-TRIO domain-containing protein;DH domain-containing protein;Rho guanine nucleotide exchange factor 26;Triple functional domain protein)
- let-765 (Protein strawberry notch homolog)
- tag-243 (Costars domain-containing protein)
- rgef-1 (Ras guanyl-releasing protein 3)
- sur-7 (SUppressor of activated let-60 Ras)
- gnrr-4 (G-protein coupled receptors family 1 profile domain-containing protein)
- F36F2.1 (Actin-binding Rho-activating protein)
- cdf-1 (Cation diffusion facilitator family protein 1;Zinc transporter 1)
